Organism: Homo sapiens
Source: Rat Genome Database disease ontology annotations
Evidence codes: IAGP association of genotype and phenotype

Genes annotated directly (1):
- NDUFA9 (NADH:ubiquinone oxidoreductase subunit A9): IAGP from ClinVar; IAGP from OMIM; IAGP from ClinVar PMID:25741868; 1 more

Disease: nuclear type mitochondrial complex I deficiency 26
A nuclear type mitochondrial complex I deficiency that has material basis in homozygous or compound heterozygous mutation in the NDUFA9 gene on chromosome 12p13.32.
Identifier: DOID:0112086
Synonyms: MC1DN26
Parent terms: is a autosomal recessive disease; is a nuclear type mitochondrial complex I deficiency
